Relations of Homo sapiens SMG9 in curated interaction databases, through Pathway Commons

SMG9 interacts with AGTRAP (IntAct/BioGRID) [PMID 32296183]; AK8 (IntAct/BioGRID) [PMID 32296183]; ARFIP2 (IntAct/BioGRID) [PMID 32296183]; ATG4C (BioGRID) [PMID 33961781]; CCDC57 (IntAct/BioGRID) [PMID 32296183]; CEP76 (IntAct/BioGRID) [PMID 32296183]; CMTM4 (IntAct/BioGRID) [PMID 32296183]; CNTROB (IntAct/BioGRID) [PMID 26638075]; CTAG1A (IntAct/BioGRID) [PMID 32296183]; CTAG1B (IntAct/BioGRID) [PMID 32296183]; DCAF1 (IntAct/BioGRID) [PMID 26496610]; DDX11 (IntAct/BioGRID) [PMID 26496610]; DGAT2L6 (IntAct/BioGRID) [PMID 32296183]; EEF2 (IntAct) [PMID 20371770]; EIF4A3 (IntAct) [PMID 20371770]; EPHA1 (IntAct/BioGRID) [PMID 28514442, 33961781]; FNTB (IntAct/BioGRID) [PMID 32296183]; GOLGA2 (IntAct/BioGRID) [PMID 32296183]; GSG1 (IntAct/BioGRID) [PMID 32296183]; HIF1AN (BioGRID) [PMID 26972000]; HNF4A (BIND) [PMID 14988562]; HNRNPCL2 (BioGRID) [PMID 33961781]; HSF2BP (IntAct/BioGRID) [PMID 32296183]; INCA1 (IntAct/BioGRID) [PMID 32296183]; KRT31 (IntAct/BioGRID) [PMID 25416956, 32296183].
SMG9 interacts with KRT34 (IntAct/BioGRID) [PMID 32296183]; KRTAP10-8 (IntAct/BioGRID) [PMID 32296183]; MAGOH (IntAct) [PMID 20371770]; MEX3B (BioGRID) [PMID 29395067]; MTUS2 (IntAct/BioGRID) [PMID 32296183]; NFKBID (IntAct/BioGRID) [PMID 32296183]; PFDN5 (IntAct/BioGRID) [PMID 32296183]; PHF1 (IntAct/BioGRID) [PMID 32296183]; PLEKHA4 (BioGRID) [PMID 31091453]; PLEKHG4 (IntAct/BioGRID) [PMID 32296183]; PNMA3 (IntAct/BioGRID) [PMID 32296183]; POLR2E (IntAct) [PMID 20371770]; PPP2R3C (IntAct/BioGRID) [PMID 32296183]; PRKAR1B (IntAct/BioGRID) [PMID 32296183]; PRKN (BioGRID) [PMID 35509820]; PRPSAP1 (IntAct/BioGRID) [PMID 26496610]; RASSF10 (IntAct/BioGRID) [PMID 32296183]; RBM8A (IntAct/BioGRID) [PMID 19417104, 20371770]; REL (IntAct/BioGRID) [PMID 32296183]; RIGI (BioGRID) [PMID 32513696]; RNF214 (BioGRID) [PMID 29395067]; RUVBL1 (IntAct/BioGRID) [PMID 20371770]; RUVBL2 (IntAct) [PMID 20371770]; SARS1 (BioGRID) [PMID 35831314]; SIRT6 (BioGRID) [PMID 34244565].
SMG9 interacts with SLC17A9 (IntAct/BioGRID) [PMID 32296183]; SLC50A1 (IntAct/BioGRID) [PMID 32296183]; SMG1 (IntAct/BioGRID) [PMID 19417104, 20371770, 20817927, 26496610]; SMG8 (IntAct/BioGRID) [PMID 19417104, 20371770, 20817927, 26496610]; STAU1 (BioGRID) [PMID 36232890]; STIL (IntAct/BioGRID) [PMID 26638075]; SYP (IntAct/BioGRID) [PMID 32296183]; TCF4 (IntAct/BioGRID) [PMID 32296183]; TRAF2 (IntAct/BioGRID) [PMID 25416956, 32296183]; TRIM23 (IntAct/BioGRID) [PMID 25416956, 32296183]; TRIM27 (IntAct/BioGRID) [PMID 32296183]; TRIM67 (BioGRID) [PMID 36215168]; TRIP6 (IntAct/BioGRID) [PMID 32296183]; TSC1 (IntAct/BioGRID) [PMID 32296183]; TTC19 (IntAct/BioGRID) [PMID 32296183]; TTI1 (IntAct) [PMID 20371770]; UNK (BioGRID) [PMID 29395067]; UPF1 (IntAct/BioGRID) [PMID 19417104, 20371770]; UPF2 (IntAct) [PMID 20371770]; ZC3H7A (BioGRID) [PMID 29395067, 30995489]; ZMYND12 (IntAct/BioGRID) [PMID 32296183]; ZNF655 (IntAct/BioGRID) [PMID 32296183]; ZRANB1 (BioGRID) [PMID 35944360].
SMG9 is in a complex with SMG1 (IntAct) [PMID 14681455, 31729466, 31792449, 34698635]; SMG8 (IntAct) [PMID 14681455, 31729466, 31792449, 34698635].